# BM 567

Organism: Homo sapiens
Source: Probes & Drugs

Targets (4):
- DRD3 (dopamine receptor D3): biochemical pActivity 5.59
- SLC6A2 (solute carrier family 6 member 2): biochemical pActivity 5.16
- SLC6A4 (solute carrier family 6 member 4): biochemical pActivity 5.11
- TBXA2R (thromboxane A2 receptor): biochemical pActivity 8.96
